sickle cell anemia
Rattus norvegicus, Rat Genome Database disease ontology annotations

A sickle cell disease that is characterized by the replacement of both of the beta-globin subunits in hemoglobin with hemoglobin S, resulting in a low number of red blood cells, repeated infections, and periodic episodes of pain.

Identifier: DOID:10923
Synonyms: drepanocytosis; HbS disease; HbSS disease; Hb-SS disease without crisis; hemoglobin S disease; hemoglobin S diseases
Parent terms: is a autosomal recessive disease; is a sickle cell disease
Child terms with annotated genes: acute chest syndrome (7); Vaso-occlusive Crisis (6); Hemoglobin SC Disease (1); Sickle Cell Retinopathy (1)
Evidence codes: IMP mutant phenotype; ISO sequence orthology; ISS sequence or structural similarity

Genes annotated directly (41):
- Ackr1 (atypical chemokine receptor 1 (Duffy blood group)): severity, ISO PMID:18248572
- Alad (aminolevulinate dehydratase): ISO PMID:900140
- Apob (apolipoprotein B): treatment, ISO PMID:24035168
- Bcl11a (BCL11 transcription factor A): severity, ISO PMID:18667698; ISO PMID:21998251 | treatment, ISO PMID:22360576
- C3 (complement C3): severity, ISO PMID:3896597; ISO PMID:7554454
- Cad (carbamoyl-phosphate synthetase 2, aspartate transcarbamylase, and dihydroorotase): ISO from CTD PMID:38827
- Cd36 (CD36 molecule): ISO PMID:18322255 | treatment, ISO PMID:20015873
- Cd40lg (CD40 ligand): ISO PMID:24368019
- Cfb (complement factor B): ISO PMID:10440069; ISO PMID:12793071
- Cyp2c6 (cytochrome P450, family 2, subfamily C, polypeptide 6): susceptibility, ISO PMID:20831548
- Dhodh (dihydroorotate dehydrogenase): ISO from CTD PMID:38827
- F2 (coagulation factor II, thrombin): ISO PMID:8191393 | disease progression, ISO PMID:26286849
- F3 (coagulation factor III, tissue factor): ISO PMID:15795541
- Gch1 (GTP cyclohydrolase 1): sexual dimorphism, ISO PMID:24136375
- Gpx1 (glutathione peroxidase 1): ISO PMID:20846340; ISO PMID:22620981 | treatment, ISO PMID:19951064
- Gsr (glutathione-disulfide reductase): ISO PMID:14717789
- Gstt1 (glutathione S-transferase theta 1): susceptibility, ISO PMID:23049400
- Hba-a2 (hemoglobin alpha, adult chain 2): severity, ISO PMID:6196966
- Hbb-b1 (hemoglobin, beta adult major chain): ISO from ClinVar PMID:10490138; ISO from ClinVar PMID:10846826; ISO from CTD PMID:29255069; 1 more
- Hbe1 (hemoglobin subunit epsilon 1): treatment, ISO PMID:12124399; ISO PMID:23409025
- Hk1 (hexokinase 1): ISO PMID:5686464
- Hmbs (hydroxymethylbilane synthase): ISO PMID:900140
- Hmox1 (heme oxygenase 1): ISO PMID:11238038 | treatment, IMP PMID:20306336
- Hp (haptoglobin): ISO from CTD PMID:16597321
- Il10 (interleukin 10): treatment, ISO PMID:24281564
- Il5 (interleukin 5): ISO PMID:25843670
- Mdm2 (MDM2 proto-oncogene): ISO PMID:21085184
- Mthfr (methylenetetrahydrofolate reductase): severity, ISO PMID:22924497
- Nfe2l2 (NFE2 like bZIP transcription factor 2): ISO from CTD PMID:29255069
- Nos3 (nitric oxide synthase 3): severity, ISO PMID:24088668
- Nppb (natriuretic peptide B): ISO from CTD PMID:20408845 | severity, ISO PMID:21689089
- Pecam1 (platelet and endothelial cell adhesion molecule 1): severity, ISO PMID:20306667
- Pgf (placental growth factor): ISO PMID:20040765
- Pon1 (paraoxonase 1): ISO PMID:24508012
- RT1-Bb (RT1 class II, locus Bb): ISO PMID:19254255
- Selp (selectin P): ISO PMID:21071696
- Spta1 (spectrin, alpha, erythrocytic 1): ISS from MouseDO
- Tgfb1 (transforming growth factor, beta 1): ISO PMID:26928604
- Tnf (tumor necrosis factor): ISO from CTD PMID:14965870; ISO PMID:8140855
- Umps (uridine monophosphate synthetase): ISO from CTD PMID:38827
- Vcam1 (vascular cell adhesion molecule 1): ISO from CTD PMID:16916123

Shown not to apply (1):
- Mthfr : no association, ISO PMID:20113291; ISO PMID:22924497

Further genes annotated to more specific terms (7):
- Pde9a (phosphodiesterase 9A)
- Mbl2 (mannose binding lectin 2)
- Vegfa (vascular endothelial growth factor A)
- Gstm1 (glutathione S-transferase mu 1)
- Cttn (cortactin)
- Slc4a1 (solute carrier family 4 member 1 (Diego blood group))
- Serpinf1 (serpin family F member 1)
